# hsa-miR-30a

Organism: Homo sapiens
Source: Harmonizome dataset TargetScan Predicted Nonconserved microRNA Targets
Set type: microRNA
Association: target gene-microRNA associations predicted using nonconserved miRNA seed sequences
Measurement: association by computational motif search

Genes (223):
SCML1, SLCO6A1, ANXA2R, TDRP, BEST4, RAB2A, C14orf39, MROH9, NUP93, RHD, EXOC6, ADGRF1, RARRES1, BCL10, MEIOB, PDCD2L, CCDC97, FOXJ2, L3MBTL4, PRG4, SAMHD1, TM4SF20, TRPC5OS, TOPBP1, HACE1,
SCEL, EEPD1, PPP1R2, FAM169BP, ZFAND1, PGBD2, TM4SF1, ALDH2, PCMTD2, PNPLA1, FUCA1, FAM24A, CCNA1, LYPLAL1, UGT2A3, YY2, RGS22, HNRNPA2B1, PMPCB, ATG12, ELOVL2, WDR64, CALHM5, RCHY1, NUCKS1,
SCML2, MMP21, DLD, DEPDC4, CDHR1, ZFY, SLC4A8, TSEN15, KIAA0408, RGPD6, MTCL3, GNRHR, CEP112, RGPD8, ABCG5, LRRC8B, RGPD5, CCSER1, SLC26A11, ARHGEF12, SNX16, MTBP, PARP15, CPE, RGS1,
IKBIP, PTPN20, ASB2, STAT1, DLGAP1, TCF24, FLVCR1, SPA17, ECT2L, MAP3K15, MTHFD2L, SELENOS, HTR1F, SP4, PRDM13, DOK5, TVP23B, KIF11, ZNF529, ZCRB1, OSGEPL1, ZNF711, TEPSIN, QRFPR, SNRNP48,
EEF1A1, TPP2, DSP, MRI1, TNFSF9, PRLR, ZNF277, LRRC17, NDUFC2, IQCB1, PHLDB2, GK, HDAC9, MYOZ2, LIMS1, SPTLC3, VCPKMT, GPR19, NDUFA9, PATL2, CLASP2, MOB3B, ZFP91, SH3YL1, MIMS2,
ALG10, HAO1, CFDP1, NCEH1, OR11A1, EYS, GATA5, COMMD2, CEP170, PHIP, CRB1, SHISA3, KLHL29, SMIM15, MYO1H, MS4A7, MICB, TBC1D30, TRAF3IP2, CDC7, SNIP1, ZNF547, FMR1NB, ENPP5, SCARA3,
SLC30A2, RPUSD4, TLL1, CPSF6, BOD1L1, CCL16, FCN1, DMD, TOMM20, CCN3, DLGAP2, LYRM7, DBT, CLEC2D, USP22, TMEM87B, FAN1, ANKRD20A2P, RPGRIP1L, PAQR9, IRAK1BP1, ANKRD20A1, IL7, ANKRD20A4P, ETFBKMT,
RTKN2, SERINC3, SLC35G2, TRAPPC6B, AR, LPCAT2, GCG, ARHGAP29, CHI3L1, ZFP1, PDGFA, TRA2B, DIPK1A, RTCB, CCDC14, EIF5, TMEM35A, DIXDC1, DAPP1, RNF168, SLC25A21, KIAA1328, DNAJC3, PLIN3, SLC60A2,
TGDS, SLC6A3, HOXA13, BRIP1, LRRK2, POLE3, CREB1, WDR26, RANBP2, TMEM86A, MGAT2, NT5C3A, PELO, ZIC1, ERI2, NCAM2, INCENP, ZP4, ZNF175, VENTX, ANKRA2, RNF213, PTPN13

Link: http://www.targetscan.org/cgi-bin/targetscan/vert_70/targetscan.cgi?mirg=hsa-miR-30a
